GO term: 3-deoxy-manno-octulosonate cytidylyltransferase activity
Species: Arabidopsis thaliana
Database: Gene Ontology annotations
Description: Catalysis of the reaction: CTP + 3-deoxy-D-manno-octulosonate = diphosphate + CMP-3-deoxy-D-manno-octulosonate.
Identifier: GO:0008690
Synonyms: CTP:3-deoxy-manno-octulosonate cytidylyltransferase activity
Parent terms: is a cytidylyltransferase activity
Aspect: molecular function
Evidence codes: IBA biological aspect of ancestor; IDA direct assay; IEA electronic annotation

Genes annotated directly (1):
- CKS (Nucleotide-diphospho-sugar transferases superfamily protein): enables, IDA PMID:19914588; IDA PMID:21893514; IEA; IBA
